NONHSAG041833
Homo sapiens, miEAA, NPInter mature

microRNAs (5):
- hsa-miR-5688
- hsa-miR-335-3p
- hsa-miR-187-3p
- hsa-miR-495-3p
- hsa-miR-494-3p
